decreased septation index
Schizosaccharomyces pombe, PomBase single-locus phenotype annotations

A cell population phenotype in which the septation index is lower than normal. The septation index is the proportion of the population undergoing septation at any given time, and is usually around 10% (varying between 7-15%) for wild type.

Identifier: FYPO:0001128
Synonyms: reduced septation index
Parent terms: is a cell population phenotype; is a abnormal phenotype

Genes whose perturbation gives this phenotype (28):
- byr1 (MAP kinase kinase Byr1): byr1delta (deletion, microscopy) PMID:20501954
- cdc14 (SIN component Cdc14): cdc14-118 (amino_acid_mutation, Not assayed or wild type, microscopy) PMID:20805322
- cdc18 (MCM loader): cdc18-47 (amino_acid_mutation, Not assayed or wild type, microscopy) PMID:11030343; cdc18+ (wild_type, Overexpression, microscopy) PMID:8521469; cdc18-ts1 (amino_acid_mutation, Not assayed or wild type, microscopy) PMID:11030343; 6 more
- cdc2 (cyclin-dependent protein kinase Cdk1/Cdc2): cdc2-33 (amino_acid_mutation, Not assayed or wild type, microscopy) PMID:1563349
- cdc25 (protein tyrosine phosphatase Cdc25): cdc25-9A (amino_acid_mutation, Not assayed or wild type, microscopy) PMID:10523629
- cek1 (serine/threonine protein kinase Cek1): cek1delta (deletion, microscopy) PMID:20501954
- chk1 (protein kinase Chk1): chk1::ura4 (disruption, Not assayed or wild type, microscopy) PMID:8497322
- clr6 (class 1 histone deacetylase Clr6): clr6-1 (amino_acid_mutation, Not assayed or wild type, microscopy) PMID:31262821
- cmk1 (calcium/calmodulin-dependent protein kinase Cmk1): cmk1delta (deletion, microscopy) PMID:20501954
- cmk2 (MAPK-activated protein kinase Cmk2): cmk2delta (deletion, microscopy) PMID:20501954
- cnd2 (condensin complex non-SMC subunit Cnd2): cnd2-1 (amino_acid_mutation, Not assayed or wild type, Other) PMID:12000964
- dsk1 (SR protein-specific kinase Dsk1): dsk1delta (deletion, microscopy) PMID:20501954
- eso1 (mitotic cohesin N-acetyltransferase/DNA polymerase eta Eso1 fusion protein): eso1-G799D (amino_acid_mutation, Not assayed or wild type, microscopy) PMID:10779336
- hhp1 (serine/threonine protein kinase (CK1 family) Hhp1): hhp1delta (deletion, microscopy) PMID:20501954
- ire1 (serine/threonine protein kinase Ppk4): ire1delta (deletion, microscopy) PMID:20501954
- ksg1 (serine/threonine protein kinase Ksg1): ksg1-208 (amino_acid_mutation, Not assayed or wild type, cell growth assay) PMID:35082773
- mcm2 (MCM DNA helicase complex subunit Mcm2): mcm2+ (wild_type, Overexpression, microscopy) PMID:8838655
- mcm5 (MCM DNA helicase complex subunit Mcm5): mcm5+ (wild_type, Overexpression, microscopy) PMID:8838655
- mug33 (protein mug33): mug33delta (deletion, microscopy) PMID:21652630
- pka1 (cAMP-dependent protein kinase catalytic subunit Pka1): pka1delta (deletion, microscopy) PMID:20501954
- pom2 (DYRK family protein kinase Pom2): pom2+ (wild_type, Overexpression, microscopy) PMID:22174761
- ppk27 (serine/threonine protein kinase Ppk27): ppk27delta (deletion, microscopy) PMID:20501954
- sod1 (superoxide dismutase Sod1): sod1+ (wild_type, Knockdown, microscopy) PMID:12359231
- spg1 (GTPase Spg1): spg1-T42A (amino_acid_mutation, Not assayed or wild type, microscopy) PMID:9203579
- srw1 (substrate-specific mitotic G1 APC coactivator Srw1/Ste9): srw1+ (wild_type, Overexpression, microscopy) PMID:9571240
- ssp1 (calcium/calmodulin-dependent (CaMKK) protein kinase Ssp1): ssp1-11 (unknown, Not assayed or wild type, microscopy) PMID:7628434; ssp1delta (deletion, microscopy) PMID:26575035
- swi1 (replication fork protection complex subunit Swi1): swi1delta (deletion, microscopy) PMID:23349636
- wis1 (mitogen-activated protein kinase kinase Wis1): wis1delta (deletion, microscopy) PMID:20501954
